Transcription factor: PRR12 (proline rich 12)
Species: Homo sapiens
Database: ChEA3 tissue library, adipose
Content: genes co-expressed with the factor in samples of this tissue

Co-expressed genes (300):
NCOR2, BAHCC1, TNRC18, SETD1A, HSPG2, BICRA, ZBTB7A, CHERP, BCL9L, CDC42BPB, RAI1, HCFC1, SETD1B, PLXND1, PHRF1, PKD1P6, NFIX, SKI, INF2, BRD4, ZNF865, DTX2, ATN1, RFX1, CRTC1,
MTA1, PIEZO1, EHMT1, LRP5, TSC2, PTPN23, MAML1, MED25, GAK, FBRS, PKD1, LTBP3, ZDHHC8, MNT, EHD2, INTS1, CIC, DMWD, ATXN2L, SCAF1, NFIC, RTEL1-TNFRSF6B, PIP5K1C, MGRN1, PRRC2B,
FBRSL1, ANKRD11, NCKAP5L, MLLT1, CROCC, LRCH4, ZC3H18, WIZ, SEC16A, REXO1, NOTCH1, NOTCH3, KDM4B, ABCA2, PRRC2A, FLYWCH1, DNM2, EPN1, ARHGEF17, ZNF213, BRD1, KANK2, MICAL3, FOXP4, MRTFA,
NELFA, ULK1, KMT2B, ZC3H3, PACS2, CLCN7, SAMD4B, CNOT12, CAMTA2, POM121, PITPNM2, MED15, PKD1P1, TNK2, TRAPPC9, SF3A2, RIPOR1, KIFC3, UPF1, POLR2A, SRCAP, CREBBP, PLEKHM1, KHSRP, RP11-958N24.1,
HIC1, CEP170B, ZMIZ1, DENND1A, LZTS2, RAB11B, FAM193A, SCAMP4, EXD3, CNOT3, PCNT, SCRIB, PACS1, MTCL2, CABIN1, WDR90, ACTN4, RERE, MEF2D, LAMA5, LAMB2, CACTIN, MAPK8IP3, SIN3B, ZNF142,
FHIP2B, PTPRF, EPS15L1, INPP5E, ARHGDIA, ST3GAL2, AP2A2, ZNF703, SHANK3, DOT1L, PCNX3, MIB2, PELP1, ZNF362, GNA11, TAOK2, PML, BRF1, EP400, EPN2, KLC1, RPTOR, KMT2D, PLXNA3, SYVN1,
ANKS3, NACC2, DLGAP4, ERF, CDC42EP1, RABL6, TMEM259, NDOR1, ZMIZ2, HNRNPUL1, OSBPL5, KLF2, TMEM184B, GATAD2A, C1orf159, SIX5, NPIPA1, SNAPC4, POM121C, RP11-1212A22.1, MEGF8, INPPL1, ZFP41, ATP13A2, MAP3K11,
TAF4, SZT2, TNXB, EME2, LARP1, ZNF598, RAPGEF1, LTBP4, TNS2, NUMA1, HECTD4, MED22, RADIL, RAB11FIP3, H1-10, RANBP3, COL18A1, MAP3K10, RP11-274B21.3, GIGYF1, MAP1S, LRFN4, SGSH, ZC3H7B, PROSER3,
HSD17B1, PIGQ, KIF26A, FZR1, RAVER1, GGA3, MINK1, SMARCC2, CROCCP2, MARK4, RREB1, CPSF1, SLC12A4, MAN2B2, PTPRS, CSPG4, ARHGEF1, LMF2, CTBP1, PNPLA2, SLX4, TMEM8B, MAP2K7, DAGLA, LRFN1,
DUSP8P5, TCF3, RHOT2, BTBD2, MZF1, TRIM8, RUSC1, WDTC1, PRMT2IP, COL4A2, FURIN, NISCH, ADGRL1, TUBGCP6, IGHMBP2, WDR81, CTIF, CDAN1, LENG8, TELO2, TAPBP, RAB43, PHF2, MROH1, ARID1A,
SRRM2, PTBP1, TECPR2, MAP4, CCDC97, HDAC10, RELA, HERC2, EP300, IFT140, BBS5, PI4KA, ANO8, HIPK2, PALM, STRN4, MAFK, SAFB2, ZNF316, MYH14, GIT1, CAPN15, JAG2, VPS37B, LIPE,
ADGRA2, SORBS3, ZBTB46, MBD6, DVL3, HGS, TCF7L1, SLC38A10, PAK4, EHMT2, AUTS2, ZNF512B, IDUA, ADAMTSL4, TOLLIP, DYRK1B, PRAG1, NUMBL, PPP6R1, DTX2P1, DGCR2, MLXIP, MPRIP, TSC22D4, SSBP4
